Organism: Xenopus laevis
Source: Alliance of Genome Resources disease annotations
Evidence codes: IEA electronic annotation

Associated genes (2):
- smarca4.L (SWI/SNF related BAF chromatin remodeling complex subunit ATPase 4 L homeolog): implicated via orthology, IEA based on SMARCA4 (Hsa)
- smarca4.S (SWI/SNF related BAF chromatin remodeling complex subunit ATPase 4 S homeolog): implicated via orthology, IEA based on SMARCA4 (Hsa)

Disease: Coffin-Siris syndrome 4
A Coffin-Siris syndrome that has material basis in an autosomal dominant mutation of the SMARCA4 gene on chromosome 19p13.2.
Identifier: DOID:0070046
Synonyms: autosomal dominant mental retardation 16; CSS4; INTELLECTUAL DISABILITY, AUTOSOMAL DOMINANT 16; MRD16
Parent terms: is a Coffin-Siris syndrome
